Curated Gene Ontology annotations of one organism
Evidence codes: ISS sequence or structural similarity

phosphoglycerate kinase activity (molecular function, GO:0004618)
- PGK (Phosphoglycerate kinase): enables, ISS

cytoplasm (cellular component, GO:0005737)
- PGK: located in, ISS

mitochondrion (cellular component, GO:0005739)
- PGK: located in, ISS

Organism: Funneliformis mosseae
